ZNF354B (zinc finger protein 354B)
Homo sapiens, GTRD 20.06

Method: at least one ChIP-seq meta-cluster of the factor in the promoter, -1000 to +100 bp from the transcription start site

Bound genes (227):
AC005332.4 AC025442.1 AC068580.1 AC080013.5 AFF4 AFF4-DT AGTRAP AIDA AKR7A2 AL008635.1 AL035427.1 AL118558.3 ALDH6A1 ALG1 AMDHD2 AP5Z1 ARFGEF2 ARHGAP12 ARL8B ASPSCR1 ATF7IP2 ATG14 ATP6AP1 ATP6AP1-DT ATP6V0C
ATP6V1C1 ATP6V1G1 ATP6V1H BAX BLOC1S1 BROX CARD8-AS1 CENPP CEP162 CLCN6 CLCN7 CLN3 CNPPD1 COA7 COLEC11 COMMD4 COMMD9 CPNE2 CSTB CTNS CTSA CTSD DCPH1 DNAJC8 DOHH
DPP7 DVL2 ENSG00000124224 ENSG00000144455 ENSG00000167807 ENSG00000174840 ENSG00000224614 ENSG00000235354 ENSG00000250644 ENSG00000256861 ENSG00000258311 ENSG00000258924 ENSG00000259784 ENSG00000259899 ENSG00000260729 ENSG00000261067 ENSG00000261304 ENSG00000261832 ENSG00000262304 ENSG00000266929 ENSG00000267905 EOGT EPS15L1 FADS2 FAHD1
FAM21EP FDX2 FEN1 FNDC3A FOXM1 GAA GABARAP GALC GALNS GATB GBA1 GBA1LP GET3 GFI1B GIT2 GLA GNPTG GPATCH3 GPRASP3 GRN GTF2A1 GTF2A1-AS1 GUSBP12 HAGH HECTD3
HEXA HEXA-AS1 HNRNPH2 HPS1 IGF2R ISLR2 ITGA7 KAT5 KLHL12 LACTB2 LAMP1 LIN52 LINC01164 LINC01703 LINC01732 LMTK2 LOC101929408 LOC124901355 LOC124902769 LRRC37A3 LYG2 MAFG MARCHF8 MCOLN1 MED28
MED28-DT METAP1D MFF MFF-DT MFSD1 MILIP MIR3928 MIR4766 MIR548AW MTHFR NAGLU NAGPA NEURL2 NOL8 NRBF2 NSMCE2 NUDC NUDCD3 OPLAH PAPPA PEPD PES1 POLDIP2 PPT1 QTRT1
RAB21 RAB22A RAD9A RCAN1 RCBTB1 RENBP RETREG2 RHNO1 RIMOC1 RIN3 RMND1 RNF185 RNF220 RPUSD4 RUFY1 SBNO1 SBNO1-AS1 SEC24C SHPK SIRAL1 SIRT1 SKAP2 SLC25A12 SLC35B2 SLC36A1
SLC38A7 SLC61A1 SLC66A1 SMCR8 SNX8 SPINK9 SPNS1 SPPL3 SREK1 STRIP1 STX4 SUPV3L1 SYT12 TCN2 TMC6 TMEM258 TOM1 TOP3A TPP1 TRAPPC2L TRMO TRMT1 TSC1 TSR3 TULP3
UBE2Q1 UBE4B UROD USF2 USP31 UTP20 VAC14 VMA12 VMA21 VPS11 VPS26A VPS33A VPS35L VPS41 VSIG10L WASHC2A WASHC2C WASHC2FP WASHC5 WDR81 WWP2 XKR9 ZC3H18 ZFYVE26 ZNF292
ZNF507 ZZZ3
